GO term: oligosaccharide metabolic process
Species: Drosophila melanogaster
Database: Gene Ontology annotations
Description: The chemical reactions and pathways involving oligosaccharides, molecules with between two and (about) 20 monosaccharide residues connected by glycosidic linkages.
Identifier: GO:0009311
Synonyms: oligosaccharide metabolism
Parent terms: is a carbohydrate metabolic process
Child terms with annotated genes: disaccharide metabolic process (7); oligosaccharide biosynthetic process (7); oligosaccharide catabolic process (1)
Aspect: biological process
Evidence codes: IBA biological aspect of ancestor; IEA electronic annotation

Genes annotated directly (3):
- CG5731 (uncharacterized protein): involved in, IBA
- CG7997 (uncharacterized protein): involved in, IBA
- GCS1 (Glucosidase 1): involved in, IEA

Further genes annotated to more specific terms (9):
CG3792, CG5171, CG5177, CG6262, Mgat2, Pepck1, Pepck2, Tps1, Treh
